GOBP_PLASMA_MEMBRANE_TO_ENDOSOME_TRANSPORT
Homo sapiens, MSigDB 2026.2.Hs, GO biological process

plasma membrane to endosome transport

Exact source: GO:0048227

Members (11):
ALDH7A1 COMMD1 RAB11A RAB35 RAB5A RAB5B RAB5C SGSM3 SORT1 TBC1D21 USP6NL
